# AWAR

Organism: Caenorhabditis elegans
Source: WormBase anatomy annotations

Amphid wing cells, neurons having ciliated sheet-like sensory endings closely associated with amphid sheath

Genes expressed here (58):
- kin-29 (Serine/threonine-protein kinase kin-29): WBPaper00005098
- tax-6 (Serine/threonine-protein phosphatase 2B catalytic subunit): WBPaper00005148
- osm-9 (Ion transport domain-containing protein): WBPaper00002930; WBPaper00060815 | enriched, WBPaper00061340
- flp-19 (WANQVRF-amide): WBPaper00024197 | enriched, WBPaper00061340
- daf-25 (Dauer abnormal formation protein 25): WBPaper00037836
- lin-29 (C2H2-type domain-containing protein;Zinc finger transcription factor lin-29): WBPaper00055982
- spin-3 (Major facilitator superfamily (MFS) profile domain-containing protein): WBPaper00050558
- ocr-2 (Ion transport domain-containing protein): WBPaper00005350; WBPaper00024918; WBPaper00060815 | enriched, WBPaper00061340
- gpa-5 (Guanine nucleotide-binding protein alpha-5 subunit): WBPaper00003465; WBPaper00024365
- gpa-18 (G Protein, Alpha subunit): WBPaper00060815 | enriched, WBPaper00061340
- nlp-2 (Neuropeptide-Like Protein): WBPaper00059841 | enriched, WBPaper00061340
- sra-13 (Serpentine receptor class alpha-13): WBPaper00005965
- ceh-44 (Homeobox protein cut-like ceh-44): WBPaper00060123 | enriched, WBPaper00061340
- ocr-1 (ANK_REP_REGION domain-containing protein;Ion transport domain-containing protein): WBPaper00005350; WBPaper00060815 | enriched, WBPaper00061340
- ins-4 (putative insulin-like peptide beta-type 1): WBPaper00058800
- npr-5 (G-protein coupled receptors family 1 profile domain-containing protein): WBPaper00033064
- srx-47 (G-protein coupled receptors family 1 profile domain-containing protein): WBPaper00045214
- ncs-1 (Neuronal calcium sensor 1): WBPaper00004666 | enriched, WBPaper00061340
- tbb-4 (Tubulin beta-4 chain): WBPaper00036195 | enriched, WBPaper00061340
- mir-124 (ncRNA): WBPaper00035973
- C33A12.4 (TFIP11): WBPaper00024994
- tra-1 (Sex-determining transformer protein 1): WBPaper00060018
- srh-74 (Serpentine Receptor, class H): WBPaper00050558
- dkf-2 (Serine/threonine-protein kinase dkf-2): WBPaper00035080
- arr-1 (Beta-arrestin arr-1): WBPaper00025173
- odr-10 (Serpentine receptor class r-10): WBPaper00002421; WBPaper00004727; WBPaper00024971; 4 more | uncertain, WBPaper00046145
- pnc-1 (nicotinamidase): WBPaper00045161 | enriched, WBPaper00061340
- osm-6 (Intraflagellar transport protein 52 C-terminal domain-containing protein): WBPaper00002980 | enriched, WBPaper00061340
- gpa-6 (Guanine nucleotide-binding protein alpha-6 subunit): WBPaper00003465; WBPaper00024365; WBPaper00057066; 1 more
- odr-4 (Odorant response abnormal protein 4): WBPaper00003063; WBPaper00044965 | enriched, WBPaper00061340
- lgc-41 (Ligand-Gated ion Channel): WBPaper00064696
- arrd-4 (Arrestin C-terminal-like domain-containing protein): WBPaper00060815 | enriched, WBPaper00061340
- str-164 (Serpentine receptor class r-10): WBPaper00056274 | enriched, WBPaper00061340
- tsp-6 (Tetraspanin): WBPaper00062669
- lin-11 (Protein lin-11): WBPaper00004906 | enriched, WBPaper00061340
- srt-12 (G protein-coupled receptor;Serpentine Receptor, class T): WBPaper00056274 | enriched, WBPaper00061340
- lin-41 (Protein lin-41): WBPaper00061922
- tba-9 (Tubulin alpha chain): WBPaper00036195
- sra-17 (Serpentine receptor class alpha-17): WBPaper00045214
- pkc-1 (Protein kinase C;Protein kinase C-like 1B): WBPaper00025220
- trpa-1 (Ion transport domain-containing protein;Transient receptor potential cation channel subfamily A member 1 homolog): WBPaper00029313 | enriched, WBPaper00061340
- daf-2 (Insulin-like receptor subunit beta;Protein kinase domain-containing protein;receptor protein-tyrosine kinase): WBPaper00045124
- srab-9 (Serpentine Receptor, class AB (Class A-like)): WBPaper00024667; WBPaper00053510
- clh-1 (CBS domain-containing protein): WBPaper00060925
- odr-3 (Guanine nucleotide-binding protein alpha-17 subunit): WBPaper00002917; WBPaper00002996; WBPaper00024365 | enriched, WBPaper00061340
- ceh-58 (Homeobox domain-containing protein): WBPaper00060123 | enriched, WBPaper00061340
- ins-1 (Insulin-like peptide INSL5): WBPaper00028757; WBPaper00061548; WBPaper00062350
- gcy-2 (pseudo): WBPaper00027174; WBPaper00060815
- odr-8 (Ufm1-specific protease): WBPaper00044965
- ceh-37 (Homeobox domain-containing protein;Homeobox protein ceh-37): WBPaper00060123 | enriched, WBPaper00061340
- dsc-1 (Homeobox protein dsc-1): WBPaper00026870
- gpa-3 (Guanine nucleotide-binding protein alpha-3 subunit): WBPaper00024365
- odr-7 (Nuclear hormone receptor family member odr-7): WBPaper00002090 | enriched, WBPaper00061340
- oig-8 (Ig-like domain-containing protein): WBPaper00051345
- srd-1 (Serpentine receptor class delta-1): WBPaper00056274 | enriched, WBPaper00061340
- srt-7 (Serpentine Receptor, class T): WBPaper00053510; WBPaper00056274
- pgp-2 (ABC-type xenobiotic transporter): WBPaper00026916; WBPaper00061548
- srab-13 (Serpentine Receptor, class AB (Class A-like)): WBPaper00053510; WBPaper00056274

Genes expressed here: WBPaper00024994 | enriched, WBPaper00061340 (4):
cank-26 K07C11.10 nphp-1 Y55D5A.1

Genes expressed here: WBPaper00053510 (5):
srj-21 srv-34 srj-22 srab-7 str-261

Genes expressed here: WBPaper00056274 (4):
- srx-76 (7TM GPCR serpentine receptor class x (Srx) domain-containing protein)
- str-116 (Serpentine receptor class r-10)
- str-260 (Serpentine receptor class r-10;Seven TM Receptor)
- str-44 (Seven TM Receptor)

Genes expressed here: WBPaper00060123 (21):
- ceh-1 (Homeobox protein ceh-1)
- ceh-100 (Homeobox domain-containing protein)
- ceh-21 (Homeobox protein ceh-21)
- ceh-23 (Homeobox protein ceh-23)
- ceh-30 (Homeobox protein ceh-30)
- ceh-36 (Homeobox protein ceh-36)
- ceh-38 (Homeobox protein ceh-38;One cut domain family member)
- ceh-39 (Homeobox protein ceh-39)
- ceh-41 (Homeobox domain-containing protein)
- ceh-48 (One cut domain family member)
- ceh-54 (Homeobox domain-containing protein)
- ceh-74 (Homeobox domain-containing protein)
- ceh-79 (Homeobox domain-containing protein)
- ceh-82 (Homeobox domain-containing protein)
- ceh-88 (Homeobox domain-containing protein)
- ceh-89 (Homeodomain-only protein)
- dve-1 (Homeobox protein dve-1)
- egl-5 (Homeobox protein egl-5)
- nsy-7 (Transcription factor nsy-7)
- pros-1 (Homeobox protein prospero homolog 1)
- zag-1 (Zinc finger E-box-binding homeobox protein zag-1)

Genes expressed here: enriched, WBPaper00061340 (454):
acl-11, amx-1, anoh-1, aqp-12, arl-13, arl-3, arl-6, arrd-1, arrd-6, asm-1, asp-13, ast-1, avr-15, B0222.1, B0228.1, B0250.18, B0303.16, B0457.2, bbs-1, bbs-2, bbs-4, bbs-5, bbs-8, bbs-9, bra-1,
C01H6.3, C03C10.5, C04A11.2, C06E2.1, C06E2.2, C08F1.10, C08F1.6, C10E2.1, C13G3.1, C14A11.5, C17B7.9, C17E4.1, C17E4.19, C17E4.2, C17H11.2, C18D11.7, C23G10.10, C27A2.7, C28G1.2, C34F6.9, C35D10.12, C35E7.11, C35E7.2, C38C5.1, C39B10.1,
C39D10.5, C40A11.4, C40A11.6, C42D4.18, C43H6.6, C44B11.1, C46C11.3, C46C11.4, C48B4.3, C50B8.4, C54G6.2, C55A6.3, cah-6, catp-6, catp-8, cav-1, cbn-1, ccep-135, ccep-290, cdap-2, cdf-2, cdh-12, cdkl-1, ceh-57, ceh-62,
ceh-90, ceph-41, cert-1, ces-1, cey-4, cfap-20, cfap-36, cfim-1, chd-3, chd-7, che-10, che-11, che-13, che-2, che-3, che-7, cki-1, clec-161, cls-1, cmk-1, cnnm-1, col-71, cpg-4, cpn-1, cutl-24,
cutl-26, cutl-29, cwp-2, cyp-13A1, cysl-1, D1053.3, D2023.3, daf-10, daf-16, daf-19, daf-3, daf-41, daf-7, del-2, del-3, dgn-1, dhhc-11, dnc-4, drd-1, dro-1, dyf-1, dyf-11, dyf-17, dyf-18, dyf-19,
dyf-2, dyf-3, dyf-5, dyf-7, dylt-2, E01G4.6, E02A10.3, ech-7, efn-4, egl-43, egl-46, egl-6, eif-2Bbeta, elc-2, ensa-1, eri-6, erl-1, ethe-1, eva-1, F02E11.7, F08C6.5, F08F1.9, F09E10.5, F09E5.12, F09G2.8,
F13E6.2, F13E9.11, F13H10.9, F18A11.5, F18E9.1, F18G5.1, F21C10.3, F23A7.3, F25H9.2, F26G5.1, F27C1.11, F29A7.4, F30H5.5, F33A8.7, F33E2.5, F35C11.4, F37A4.6, F38B2.2, F42C5.9, F42G2.5, F44E5.4, F44E5.5, F44G4.7, F46B6.9, F46H5.5,
F47E1.1, F47E1.4, F47G4.5, F48E3.6, F48E3.9, F49E12.8, F49H12.3, F53G12.4, F54H5.14, F55A4.3, F55D12.1, F58A6.2, F59B10.2, F59B8.1, famh-161, fbl-1, fbxa-115, fbxa-206, fbxa-24, fbxa-81, fbxb-100, fbxb-106, fbxb-107, fbxb-114, fbxb-18,
fbxb-19, fbxb-44, fbxb-45, fbxb-69, fbxb-70, fbxc-20, fbxc-53, fer-1, fkh-8, flp-5, fmi-1, gasr-8, glb-25, glb-9, gogo-1, gpa-13, gpc-1, gst-39, gtnt-10, guk-1, H06I04.5, his-40, his-67, hlh-14, hlh-3,
hmg-11, hot-4, hsp-16.48, hsp-90, hum-2, ife-1, ift-139, ift-20, ift-74, ift-81, ifta-1, ifta-2, igcm-1, ilys-1, ins-18, ins-3, ins-9, inx-19, ist-1, jbts-14, K01A12.2, K01A12.4, K02B12.2, K04F10.2, K05F6.14,
K08H10.10, K09E9.7, K10D6.4, K12H6.12, klp-13, lelo-3, let-413, let-765, lgc-20, lgc-40, M01D1.12, M04B2.7, M04F3.5, M60.6, mab-21, magu-2, maph-9, mapk-15, meic-1, melo-1, met-1, mfb-1, mks-1, mks-2, mks-3,
mks-5, mks-6, mksr-1, mksr-2, mnm-2, mnr-1, nekl-1, nex-4, nhr-105, nhr-124, nhr-138, nhr-158, nhr-167, nhr-178, nhr-188, nhr-196, nhr-197, nhr-198, nhr-216, nhr-258, nhr-3, nhr-30, nhr-52, nhr-6, nlp-1,
nlp-3, nlp-41, nlp-45, nlp-50, nlp-68, nphp-4, npp-26, npr-17, npr-45, nspd-3, nssp-1, nssp-28, nssp-56, nssp-67, nssp-81, nssp-85, nud-1, oac-14, olrn-1, oma-1, osm-1, osm-12, osm-5, par-5, pch-2,
pdl-1, pgal-1, ptb-1, ptp-1, pud-3, R01H2.8, R06C1.6, R07E5.17, rab-28, ral-1, rbm-39, rdl-1, rgs-2, rgs-3, rip-1, rpi-1, rpi-2, rsp-2, rund-1, sbt-1, sdz-26, sea-2, semi-1, shk-1, snf-1,
snt-4, snt-6, sra-25, srab-1, sre-14, srg-7, srlf-9, srr-4, srt-42, ssr-2, sto-1, str-268, svop-1, syd-9, T01B10.5, T01D3.3, T02E9.5, T02G5.3, T05G5.5, T06G6.3, T09A5.14, T13C2.7, T14B1.1, T18D3.5, T21B4.15,
T22B7.4, T22D1.17, T22D1.5, T23B3.2, T23F2.5, T24B8.7, T24D5.2, T27A10.2, T27E4.7, T28F3.5, taf-5, tag-4, talp-3, tba-5, tbc-7, tcl-2, tctn-1, tkr-3, tmem-107, tmem-138, tmem-17, tmem-218, tmem-231, tps-2, trpp-11,
trx-4, tsp-3, tub-1, twk-14, unc-33, unc-43, unc-83, ver-3, VM106R.1, vps-13D, W02H3.1, W04A4.6, W04A8.3, W04C9.6, W05F2.7, W10D9.1, wac-1.1, wdr-31, wdr-60, xbx-1, xbx-3, xbx-4, Y102A11A.9, Y17D7B.10, Y17G7B.22,
Y17G9B.11, Y17G9B.2, Y38H6A.5, Y38H6C.24, Y39E4B.10, Y43F8C.11, Y45F10D.15, Y47G6A.32, Y48C3A.5, Y48G1C.6, Y52B11A.3, Y53G8AM.4, Y56A3A.30, Y66D12A.30, Y6B3B.1, Y71F9AL.6, Y73F8A.5, ZC13.2, ZC334.13, ZC373.5, ZC487.1, zchc-1A, ZK121.2, ZK1236.9, ZK418.11,
ZK682.7, ZK792.7, ZK813.5, ZK994.6

Further genes annotated to more specific terms (3):
- hda-4 (Histone deacetylase 4)
- pam-1 (Puromycin-sensitive aminopeptidase)
- pkc-2 (Protein kinase C;Protein kinase C-like 2)

Identifier: WBbt:0003830
Parent terms: is a lateral ganglion right neuron; is a AWA; is a head neuron; part of amphid right sensillum
Child terms with annotated genes: amphid process (5)
